Organism: Arabidopsis thaliana
Source: Gene Ontology annotations
Aspect: molecular function
Evidence codes: IEA electronic annotation

Genes annotated directly (1):
- AT3G24200 (FAD/NAD(P)-binding oxidoreductase family protein): enables, IEA

GO term: 2-methoxy-6-polyprenolphenol 4-hydroxylase activity
Catalysis of the reaction: 2-methoxy-6-(all-trans-polyprenyl)phenol + 2 reduced [2Fe-2S]-[ferredoxin] + O2 + 2 H+ = 2-methoxy-6-(all-trans-polyprenyl)benzene-1,4-diol + 2 oxidized [2Fe-2S]-[ferredoxin] + H2O.
Identifier: GO:0120538
Parent terms: is a oxidoreductase activity, acting on paired donors, with incorporation or reduction of molecular oxygen, reduced iron-sulfur protein as one donor, and incorporation of one atom of oxygen
